hsa-miR-4252
Homo sapiens, Harmonizome dataset TargetScan Predicted Nonconserved microRNA Targets

Link: http://www.targetscan.org/cgi-bin/targetscan/vert_70/targetscan.cgi?mirg=hsa-miR-4252
Set type: microRNA
Association: target gene-microRNA associations predicted using nonconserved miRNA seed sequences
Measurement: association by computational motif search

Genes (593):
AIRE, COX15, PIGY, KRT33B, IQSEC1, USH2A, NDUFA6, MNS1, GIMAP1, ATF6, GGACT, SMU1, TASOR2, NMUR1, RAB4A, PCYOX1, ZNF761, BLOC1S5, SLC4A7, XYLB, KLF10, FCRL1, SYNPR, CEP112, FAM149A,
INHBA, TBC1D5, TRPC3, MTPAP, SCRN1, FIBIN, CAPN8, GM2A, TULP4, ZNF80, NRBP2, ZNF813, C1orf216, NODAL, JAK1, PGS1, RBBP4, POMP, SLC6A14, IL7R, ZNF69, SPRTN, AK2, SLC27A5, GSAP,
ZNF449, RAB3B, RABL3, CALML4, TBC1D10A, KCNG3, MAGEA9B, MOCS1, RASAL1, IMP3, RPL27A, GABRA6, RPP30, NOL6, RPS10-NUDT3, ATG14, CD207, CPT1A, PHF12, LAMC1, COLEC12, HOXB13, MAGEA9, SPG21, NUDT3,
ZNF695, STOML2, RPL28, SRL, METTL25B, SLC25A5, BMP7, ZNF20, CPO, MAP1LC3C, CCDC8, DENND6A, SEMA3F, RMI1, CYP27C1, GLRX3, RAB9B, MCCC2, SLC22A9, SPATA31J1, ZNF583, MTFMT, RAB28, UBR5, ENKD1,
LANCL3, HAS3, KCNMB4, FCRL5, COL5A2, CAMK4, LRSAM1, GRM6, NUDT19, TRIM67, MARVELD2, OSBPL1A, IAPP, ABCD3, FAS, SIGLEC14, XRCC2, XKRX, ZFR2, CD28, BCL2L13, GYG1, GLB1L3, MXRA7, SULT1E1,
TTC7A, COQ4, CWF19L1, LOXHD1, AP5B1, URI1, GSTCD, FCGR3B, ZNF552, CFAP91, PPP3R1, CD3G, LDHAL6A, NADK, CIITA, DMC1, MMAB, NUGGC, CDK6, CYP2W1, SRP72, NIPSNAP1, FOXI1, RNPS1, KCNK10,
WSB2, TMEM132D, IL6R, ORC1, PINK1, ACTR5, REM2, ANKRD29, ARL4A, CLCN7, GID4, MASP1, PYGO2, SLC35G1, NFKBIB, TAPBP, NSUN4, CD247, AMIGO2, ZDHHC9, SWAP70, GPR132, HECW1, ENGASE, KCNJ14,
NDUFV3, SFN, ARF6, SYNGR2, USP18, C16orf54, DMAC1, MS4A10, TRPV1, LTB4R, UBE2F, NBPF14, TBXT, MIS12, DTX3L, MMACHC, SFMBT1, PNMA2, LRTOMT, ACTR10, SLC12A8, PIK3IP1, PNP, PDCD2, FAM131A,
IPCEF1, GAL3ST4, EDNRB, TMEM259, GABRE, ZNHIT6, JMJD6, FDXACB1, PRKG2, EOGT, MED18, PROM1, MRPL30, TNNT1, F2RL2, ZNF43, GDF5, SCNM1, CYP1A2, TMA7, PLAC4, PFKFB2, IL21R, TGFBR1, ZNF611,
LPIN3, ZNF490, RAD9A, SART3, TADA3, MICAL3, HFM1, NICOL1, EXOC8, ZFP3, POLE3, ADRA2C, ZC3H12C, RASSF4, NUDT18, ZSCAN1, MRPL49, NEK2, FRG2C, ODAD1, PGF, CXCL16, FCAR, CIB2, WDR7,
SHPRH, STX18, TNFAIP8L2-SCNM1, RASA4, ZNF716, SLC30A7, SHMT1, HLA-E, CHRNA7, ARPIN-AP3S2, ADIG, USP24, AP3S2, LURAP1, CLEC7A, SLC30A8, GFPT1, C10orf88, MUC20, TNFRSF9, ZNF329, CYFIP2, MIMS1, PSMB2, FRG2,
ANKS1B, ZNF500, MARCHF4, HAUS3, TRIM45, FBXO3, RFK, ZNF667, SLC35F6, RTN4IP1, SLX4, ARHGAP12, PCDHB11, F3, NSF, PLRG1, ALG9, LRP3, PPFIBP1, PACRGL, TRIM65, DOK6, CMTM3, IDH3A, OVOL1,
SPIN3, ATP2A2, TIMM13, DNAJB6, MRPL42, PRKAR2A, ABCC5, SLC30A6, CARNMT1, DSC2, LIMS2, LETM1, PDCL, SLC19A3, LAMP3, LINC01205, VPS33A, P2RY11, ESYT1, ZNF862, CPS1, CTTNBP2NL, AGXT, ZKSCAN2, FMNL2,
KDELR2, BTN3A2, ATAD2B, KCNJ5, TMC5, POU2F3, AGO2, KSR1, CEP20, DISP3, PPAN-P2RY11, ZC3H12B, TRANK1, KLB, MS4A15, H6PD, SLC10A2, ALDH16A1, TMEM97, MYADML2, SMTN, REXO4, TTC3, POLR2D, DNAJC5,
SAXO2, ZNF324B, CEACAM8, VPS50, SEMA4F, TBX22, HCAR1, IVNS1ABP, DCAF1, PKNOX2, HDAC2, CLTC, PARD6B, CLXN, NBPF11, MINAR1, LSM5, TATDN3, IL2RA, UBE3B, CLEC5A, ADGRF1, SLC1A1, ZNF276, DRP2,
RPS23, RTCA, CCNF, TTC21B, KLHL15, FAM219A, DGCR8, WDR59, BACH1, SRPRB, FGB, KIAA0930, C10orf55, TGFBR2, ABCC9, NIPA1, CEP44, ICA1L, CYB5R5, PLCG1, ZFYVE1, BTBD6, RFWD3, ASIC1, STAC,
LSM3, AWAT2, ING3, ENOSF1, BIRC5, CRCP, TLDC2, FUOM, GIMAP6, WDHD1, TMEM169, FNDC3A, TRIM23, MORN4, ADARB1, ALDH5A1, MAPKBP1, SGTB, MPV17L, STMP1, SNTB1, PLAG1, NFKBIZ, INAVA, KDM8,
TMEM184B, ITPKC, HSCB, LNX2, ASCL1, THAP3, TXNDC5, TMEM220, ZNF814, RUNDC3B, MMP16, TMEM209, SPRYD4, ACACB, SGPL1, RECQL5, AQP6, GPS1, BCAS1, RFX6, DISC1, ZNF366, ZNF568, PCDHB16, SLC10A6,
DRC8, LHX6, FAHD2B, SPEG, UQCC3, CABP4, IMPA1, TTC22, MAPT, C14orf119, DLX1, SOX11, SLC60A2, UTP15, CNN1, CYB5D1, RPL32, ACSL6, PRR23C, GPR75, CNTNAP4, HRH1, CAMKV, TAF2, SYT9,
MTMR4, KCNQ1, FUT4, MAPK14, C1GALT1, PRRX1, LYSMD4, CLEC4F, MEFV, ZBTB20, TP53I11, WHAMM, NMT1, CNPY4, MORN1, MORN5, STRAP, MMD2, SLITRK2, IFT81, TCF12, MMGT1, ZNF492, DZANK1, ZNF160,
SIRPB2, HMGXB4, SRSF6, CD5, FRMD8, CD300E, LFNG, MAP7D3, MFAP3L, EIF2S3, MAK, CRX, RAB2B, STING1, ASCC3, RHOF, GPM6A, HLF, TOMM70, WBP11, CBX2, SEC22C, PRMT2, OBI1, RMDN1,
PPCDC, OTOF, CXCL10, TSTD2, KRT32, ALG1, NETO2, TRIM37, HRH4, POC1A, HSD3B2, C15orf62, GAL, PNPLA3, AASDHPPT, CST9, DDX46, PDCD1, IMPACT, LCMT2, DYNC2H1, DMKN, HMGA2, GALNT13, AFF1,
CD300LG, HNF4A, ACVR1, WDR44, HTR4, JKAMP, PPP4R4, HEMK2, NOCT, POM121C, FNTB, FIBP, TANGO2, ARHGAP4, LAMP2, CST9L, TIMM10B, IRAK2, MED9, BOC, SLC6A8, CHDH, ZNF250, P2RX4, YEATS2,
POM121, CHURC1-FNTB, IFI6, TMEFF2, USF3, GNL3L, LITAF, MFSD11, TRAPPC2, SLC25A43, YTHDC1, NAA60, PDE6A, DUSP19, NUDT15, MIMS2, LRRC10, ERCC1
